Organism: Danio rerio
Source: FishEnrichr library Phenotype GeneRIF
Set type: genes linked to the term through PubMed papers that mention both

Genes (16):
cdkn1ca, dla, dld, erbb2, erbb3a, fbxw7, hdac1, nkx2.2a, notch1a, olig2, rest, shha, sim1a, sox9a, sox9b, tcf3a

Gene set: oligodendrocyte cell fate specification
